YBX3 (Y-box binding protein 3)
Homo sapiens, ChEA3 tissue library, breast

Content: genes co-expressed with the factor in samples of this tissue

Co-expressed genes (300):
MYC, ETS2, FSCN1, GSTP1, SLC9B2, ANXA8, DUSP7, MARVELD1, NKX2-5, TRIM29, PDLIM4, FHL3, CSNK1E, MPZL1, PABPC4, B3GNT5, CEBPD, SOX7, IRX2-DT, TNFRSF1A, TNS4, MAP7D1, FEZ1, PPP1R14C, YBX1,
DDIT4, MYO1E, ETHE1, INPP1, GNA15, TSPO, BTG3, RIPK4, DZIP1, KLF5, USB1, CREG1, SGPP2, TUBB6, EVA1C, EMP1, CSTA, NDEL1, IL20RB, GPX1, WASF2, SLC18B1, CEBPB, KLF13, RPS12,
DESI1, DYRK4, KRT7, LTBR, NOB1, ANXA8L1, NNMT, NUDT11, EGFLAM, IFNGR1, NCOA7, FTH1, C1orf116, CH507-42P11.8, BLCAP, CNN2, STEAP3, ITPKC, KRT17, SGK1, RPL17, NAB1, WTAP, ANXA1, FUOM,
C1RL, KRT5, AVPI1, ZKSCAN8P1, S100A2, UQCRC1, MGST1, DSE, POLR1D, HOXA4, PEX5, PDCD5, PHC2, RBFOX2, MICALL1, SDCBP2, LDHB, TFCP2L1, TGFBR2, KLHL29, NTF4, SOWAHC, MT1X, CHCHD10, RNF145,
PID1, SNX7, FSTL3, DSG2, MBD2, FADS3, BRI3, CLTB, PHB2, ARHGAP23, SNAI2, NFE2L2, A4GALT, SHC1, PDLIM1, DCP1B, COTL1, IL18, HOXA1, CHST3, DNER, PRKAG2, RPS16, TRAF3IP2, TGM1,
IRF6, ALS2CL, BCL2L2, PITPNB, HNRNPA1P33, KDSR, P3H2, DENND2B, TMEM256-PLSCR3, PPTC7, TRNP1, PXDC1, EOGT, HMGB3P8, COL4A6, RGS20, IL1A, GPR87, ADCY3, PYGB, TNNI2, MGAT4B, B4GALT2, TP63, TNIP1,
RPL12P21, RRAS2, MAP4, NAV2, SEPTIN10, TLCD3A, CD59, SUGCT, ELL2, C22orf23, USP31, ATF4, CTC-260E6.2, KLHL2, RP11-538P18.1, NECTIN1, PGM1, LAMB1, SIRPA, FMNL2, ADGRA3, CLMP, PHLDB2, NCS1, SAA1,
TWIST2, EHBP1, EIF3F, KIZ, PLAGL1, MTHFD1L, CARS2, PROCR, OSMR, FOSL2, CBY1, GADD45A, IFNGR2, RPS6KA1, OPTN, SCEL, MAP4K4, IFFO2, BNC1, UPP1, RNASE7, IRX4, TICAM1, BAIAP2L1, S100A16,
CMIP, NFKB1, INTS10, CD109, RPLP2, EFNB1, KCTD1, SPSB1, DMKN, AFAP1L1, PRSS12, CREB5, ABLIM3, SERPINB8, RP1-20N18.10, MARK1, GSTA4, IFRD2, PM20D2, CRTAP, TRIM35, GJB5, MT2A, MINK1, CNTNAP3P2,
SH3PXD2B, ARPC2, CAST, NOP2, RPL29, RNF19B, CASP4, FAS, RP11-313E4.1, RPS4X, PAK6, SLC6A8, SPRR1B, POPDC3, STK24, BMAL1, SH3RF2, IRX2, RP11-85G20.2, EHD2, SAA2, CLIP4, RPL5, SERPINB5, ZYX,
LIMK2, KIAA0930, GM2A, SYT8, S100A10, APOBEC3C, PI4K2A, TNFRSF10B, S100A3, CAV1, S100A14, MRPL23, CD81, MFN2, MOCOS, GSDME, IL36R, PINK1, RBMS1, IGF2BP2, PERP, PLPP1, TPRG1L, GALNT2, RAB38,
CLASP1, RPL36AP6, ERVMER34-1, AVEN, PEX14, MYPOP, GPR161, MMP28, SLC16A1, RP11-229A12.2, RPS13, KRT15, CES2, ARL2BP, DENND5A, MCC, CASP1, RPL3, AF131215.1, MAP3K4, ROS1, SCARB1, FNDC4, ERC1, MYOT
